Organism: Homo sapiens
Source: Enrichr library Rummagene signatures
Set type: gene sets mined from supplementary tables of open-access papers
Resource: https://rummagene.com/

Labelled down (72):
- ACKR3 (atypical chemokine receptor 3)
- ACVR1B (activin A receptor type 1B)
- ASS1 (argininosuccinate synthase 1)
- BACH1 (BTB domain and CNC homolog 1)
- BCL11B (BCL11 transcription factor B)
- BMPR2 (bone morphogenetic protein receptor type 2)
- CAMK4 (calcium/calmodulin dependent protein kinase IV)
- CCR2 (C-C motif chemokine receptor 2)
- CCR4 (C-C motif chemokine receptor 4)
- CCR5 (C-C motif chemokine receptor 5)
- CCR7 (C-C motif chemokine receptor 7)
- CD14 (CD14 molecule)
- CD2 (CD2 molecule)
- CD4 (CD4 molecule)
- CD6 (CD6 molecule)
- CRTAM (cytotoxic and regulatory T cell molecule)
- CSPG4 (chondroitin sulfate proteoglycan 4)
- CXCR6 (C-X-C motif chemokine receptor 6)
- CYSLTR2 (cysteinyl leukotriene receptor 2)
- DUSP7 (dual specificity phosphatase 7)
- EGR2 (early growth response 2)
- EOMES (eomesodermin)
- EPAS1 (endothelial PAS domain protein 1)
- ERN1 (endoplasmic reticulum to nucleus signaling 1)
- F2R (coagulation factor II thrombin receptor)
- FBP1 (fructose-bisphosphatase 1)
- FFAR2 (free fatty acid receptor 2)
- FOSL2 (FOS like 2, AP-1 transcription factor subunit)
- FOXP3 (forkhead box P3)
- GATA2 (GATA binding protein 2)
- GATA3 (GATA binding protein 3)
- GPR132 (G protein-coupled receptor 132)
- GPR15 (G protein-coupled receptor 15)
- GZMB (granzyme B)
- GZMH (granzyme H)
- HIPK3 (homeodomain interacting protein kinase 3)
- IGF1R (insulin like growth factor 1 receptor)
- IL6ST (interleukin 6 cytokine family signal transducer)
- ITK (IL2 inducible T cell kinase)
- KLF15 (KLF transcription factor 15)
- KLF9 (KLF transcription factor 9)
- LEF1 (lymphoid enhancer binding factor 1)
- LRP6 (LDL receptor related protein 6)
- MSC (musculin)
- NCOA2 (nuclear receptor coactivator 2)
- NLRC4 (NLR family CARD domain containing 4)
- NPR2 (natriuretic peptide receptor 2)
- NRG1 (neuregulin 1)
- P2RX7 (purinergic receptor P2X 7)
- PAQR8 (progestin and adipoQ receptor family member 8)
- PDP2 (pyruvate dehydrogenase phosphatase catalytic subunit 2)
- PEAK1 (pseudopodium enriched atypical kinase 1)
- PPM1H (protein phosphatase, Mg2+/Mn2+ dependent 1H)
- PRDM1 (PR/SET domain 1)
- PTGER2 (prostaglandin E receptor 2)
- PTGER4 (prostaglandin E receptor 4)
- RARB (retinoic acid receptor beta)
- RNASE4 (ribonuclease A family member 4)
- RORA (RAR related orphan receptor A)
- RORC (RAR related orphan receptor C)
- SEMA4D (semaphorin 4D)
- SMPD3 (sphingomyelin phosphodiesterase 3)
- SSH2 (slingshot protein phosphatase 2)
- TLE1 (TLE family member 1, transcriptional corepressor)
- TLR4 (toll like receptor 4)
- VDR (vitamin D receptor)
- WNK2 (WNK lysine deficient protein kinase 2)
- ZBTB38 (zinc finger and BTB domain containing 38)
- ZC3H12C (zinc finger CCCH-type containing 12C)
- ZKSCAN3 (zinc finger with KRAB and SCAN domains 3)
- ZKSCAN4 (zinc finger with KRAB and SCAN domains 4)
- ZNF618 (zinc finger protein 618)

Set: PMC9113984-41598 2022 12178 MOESM7 ESM.xlsx-2021 11 29 GO MF Cats Down 24h-Unnamed 10
Study: PMC9113984
